Compound: PD119720
Species: Homo sapiens
Database: Probes & Drugs

Targets (6):
- AGL (amylo-alpha-1,6-glucosidase and 4-alpha-glucanotransferase): biochemical pActivity 6.96
- GANC (glucosidase alpha, neutral C): biochemical pActivity 6.47
- PDGFB (platelet derived growth factor subunit B): biochemical pActivity 6.46
- GAA (alpha glucosidase): biochemical pActivity 6.0; cellular pActivity 7.0
- TREH (trehalase): biochemical pActivity 4.47
- MGAM (maltase-glucoamylase): biochemical pActivity 7.4
